Organism: Dictyostelium discoideum
Source: Gene Ontology annotations
Aspect: molecular function
Further genes annotated only to more specific terms: 748
Evidence codes: IEA electronic annotation

Genes annotated directly: enables, IEA (292):
agnA agnB agnC agnD agnE alaS ascc3 ascc3l asnS1 asnS2 blm BRIP1 cpsf1 cpsf4 cstf2 cwc2 DDB_G0267304 DDB_G0267306 DDB_G0267356 DDB_G0267362 DDB_G0267820 DDB_G0268266 DDB_G0268288 DDB_G0268444 DDB_G0268814
DDB_G0268958 DDB_G0268988 DDB_G0269006 DDB_G0269286 DDB_G0269666 DDB_G0269926 DDB_G0269986 DDB_G0270156 DDB_G0270266 DDB_G0270276 DDB_G0270384 DDB_G0270436 DDB_G0270450 DDB_G0270634 DDB_G0270734 DDB_G0270824 DDB_G0270954 DDB_G0271014 DDB_G0271422 DDB_G0271732 DDB_G0271832 DDB_G0272288 DDB_G0272384 DDB_G0272748 DDB_G0272997
DDB_G0273343 DDB_G0273777 DDB_G0274351 DDB_G0274419 DDB_G0274523 DDB_G0274645 DDB_G0274789 DDB_G0274995 DDB_G0275005 DDB_G0275027 DDB_G0275089 DDB_G0275203 DDB_G0275351 DDB_G0275365 DDB_G0275409 DDB_G0275459 DDB_G0275509 DDB_G0275633 DDB_G0275885 DDB_G0275971 DDB_G0276005 DDB_G0276109 DDB_G0276645 DDB_G0276725 DDB_G0277211
DDB_G0277217 DDB_G0277353 DDB_G0277375 DDB_G0277705 DDB_G0277749 DDB_G0277899 DDB_G0277957 DDB_G0278105 DDB_G0278433 DDB_G0278505 DDB_G0278827 DDB_G0278987 DDB_G0279003 DDB_G0279107 DDB_G0279177 DDB_G0279255 DDB_G0279539 DDB_G0279593 DDB_G0279639 DDB_G0279695 DDB_G0280121 DDB_G0280393 DDB_G0280521 DDB_G0280803 DDB_G0280879
DDB_G0281217 DDB_G0281243 DDB_G0281535 DDB_G0281687 DDB_G0281763 DDB_G0281835 DDB_G0281925 DDB_G0282083 DDB_G0282355 DDB_G0282387 DDB_G0282679 DDB_G0282855 DDB_G0282873 DDB_G0283133 DDB_G0283159 DDB_G0283189 DDB_G0283687 DDB_G0283733 DDB_G0284167 DDB_G0284217 DDB_G0284245 DDB_G0284321 DDB_G0284829 DDB_G0285269 DDB_G0285361
DDB_G0285363 DDB_G0285403 DDB_G0285657 DDB_G0286157 DDB_G0286261 DDB_G0286297 DDB_G0286331 DDB_G0286361 DDB_G0286503 DDB_G0286507 DDB_G0286611 DDB_G0286941 DDB_G0286951 DDB_G0287117 DDB_G0287251 DDB_G0287335 DDB_G0287447 DDB_G0287551 DDB_G0287621 DDB_G0287869 DDB_G0288291 DDB_G0288821 DDB_G0289053 DDB_G0289097 DDB_G0289333
DDB_G0289337 DDB_G0289547 DDB_G0289921 DDB_G0289933 DDB_G0289941 DDB_G0290029 DDB_G0290181 DDB_G0290307 DDB_G0290649 DDB_G0290955 DDB_G0291059 DDB_G0291155 DDB_G0291386 DDB_G0291486 DDB_G0291836 DDB_G0291966 DDB_G0292010 DDB_G0292048 DDB_G0292108 DDB_G0292240 DDB_G0292272 DDB_G0292352 DDB_G0292422 DDB_G0292434 DDB_G0292458
DDB_G0292472 DDB_G0292698 DDB_G0292710 DDB_G0292914 DDB_G0292954 DDB_G0293064 DDB_G0293244 DDB_G0293252 DDB_G0293328 DDB_G0293500 DDB_G0293924 DDB_G0294220 DDB_G0294236 DDB_G0294256 DDB_G0294336 DDB_G0294338 DDB_G0294358 DDB_G0294372 DDB_G0294559 DDB_G0295789 ddx1 ddx10 ddx17 ddx18 ddx20
ddx24 ddx27 ddx3 ddx31 ddx41 ddx42 ddx47 ddx49 ddx5 ddx51 ddx52 ddx55 ddx56 ddx6 DG1074 dhx15 dhx16 dhx33 dhx35 dhx57 dhx8 dhx9 dnaja5 drpp20 drpp25
eIF2s1 eIF3s4 eIF3s9 eriA esf2 exdl2A exdl2B exosc10 helA helB1 helB2 helC helD ifdA lysS malaS maspS mrd1 mrps13 mtmr15 ncbp2 pabpc1A pabpc1B pabpn1 pan2
pno1 polA polA1 polD1 polZ rbm8A repD repE rexo1 rexo2-1 rexo2-2 rexo4 rnaseh2a rnpA rpa12 rpa43 rpb7 rpb9 rps18 set1 sf1 sf3a2 sf3a3 sf3b3 sf3b4
snrp70 snrpB2 snrpC spt6 ssbA stip-1 stip-2 tcea1 tifA tra2 trmt11 u2af1 u2af2 uap56 wrn xrn1 xrn2

GO term: nucleic acid binding
Binding to a nucleic acid.
Identifier: GO:0003676
Parent terms: is a binding
Child terms with annotated genes: transcription regulatory region nucleic acid binding (100); DNA binding (407); RNA binding (533); annealing activity (2)
